Organism: Homo sapiens
Source: Human Phenotype Ontology gene annotations

Genes with this phenotype in their diseases (4):
- EGR2 (early growth response 2): Charcot-Marie-Tooth disease type 3 (OMIM:145900, 1/1)
- MPZ: Charcot-Marie-Tooth disease type 3 (OMIM:145900, 1/1)
- PMP22: Charcot-Marie-Tooth disease type 3 (OMIM:145900, 1/1)
- PRX (periaxin): Charcot-Marie-Tooth disease type 3 (OMIM:145900, 1/1)

Phenotype: Myelin tomacula
The presence of multiple sausage-shaped swellings of the myelin sheath (The Latin tomaculum means sausage).
Identifier: HP:0030175
Synonyms: Tomacula
Parent terms: is a Peripheral hypermyelination
